Organism: Rattus norvegicus
Source: Rat Genome Database disease ontology annotations
Evidence codes: ISO sequence orthology

Genes annotated directly (1):
- Hspa9 (heat shock protein family A (Hsp70) member 9): ISO from OMIM; ISO from ClinVar PMID:25741868

Disease: EVEN-PLUS SYNDROME
A syndrome characterized by prenatal-onset short stature, vertebral and epiphyseal changes, microtia, midface hypoplasia with flat nose and triangular nares, cardiac malformations, and other findings including anal atresia, hypodontia, and aplasia cutis. (OMIM)
Identifier: DOID:9006624
Synonyms: EPIPHYSEAL AND VERTEBRAL DYSPLASIA, MICROTIA, AND FLAT NOSE, PLUS ASSOCIATED MALFORMATIONS; EVPLS
Parent terms: is a bone development disease; is a syndrome; is a Congenital Microtia; is a Growth Disorders; is a Multiple Abnormalities; is a Craniofacial Abnormalities
